# negative regulation of protein localization to cell surface

Organism: Homo sapiens
Source: miEAA, miRPathDB GO Biological process mature

microRNAs (1):
hsa-miR-376c-3p
